Organism: Mus musculus
Source: CellMarker 2.0
Tissue: Bone marrow
Condition: Acute Myeloid Leukemia

Marker genes (6):
- Cd74 (CD74 antigen (invariant polypeptide of major histocompatibility complex, class II antigen-associated)): experiment (PMID 32179751)
- H2-Ab1 (histocompatibility 2, class II antigen A, beta 1): experiment (PMID 32179751)
- H2-Eb1 (histocompatibility 2, class II antigen E beta): experiment (PMID 32179751)
- Itgax (integrin alpha X): experiment (PMID 32179751)
- MHC II: experiment (PMID 32179751)
- Ptprc (protein tyrosine phosphatase receptor type C): reported as B220; experiment (PMID 32179751)

Cell type: Antigen-presenting cell, Bone marrow, Acute Myeloid Leukemia
Cell Ontology: CL:0000145
Papers: Dissecting the early steps of MLL induced leukaemogenic transformation using a mouse model of AML. Nature communications 2020 (PMID 32179751)
